Organism: Xenopus laevis
Source: Gene Ontology annotations
Aspect: biological process
Evidence codes: IEA electronic annotation

Genes annotated directly (2):
- slc25a46.L (solute carrier family 25 member 46 L homeolog): acts upstream of or within, IEA
- slc25a46.S (solute carrier family 25 member 46 S homeolog): acts upstream of or within, IEA

GO term: mitochondrial membrane fission
A process that is carried out at the cellular level which results in the separation of a single continuous mitochondrial membrane into two membranes and contributes to mitochondrial fission.
Identifier: GO:0090149
Synonyms: membrane fission involved in mitochondrial fission; mitochondrial membrane scission
Parent terms: is a membrane fission; part of mitochondrial fission
